Organism: Homo sapiens
Source: Probes & Drugs

Targets (4):
- MEN1 (menin 1): biochemical pActivity 5.05
- TSHR (thyroid stimulating hormone receptor): biochemical pActivity 5.4
- FTL (ferritin light chain): biochemical pActivity 4.45
- KMT2A (lysine methyltransferase 2A): biochemical pActivity 5.05

Compound: PD230259
